# MAN1A2

Organism: Homo sapiens
Source: miEAA, miRTarBase mature

microRNAs (34):
- hsa-miR-1277-5p
- hsa-miR-130b-3p
- hsa-miR-142-3p
- hsa-miR-155-5p
- hsa-miR-181a-5p
- hsa-miR-181b-5p
- hsa-miR-181c-5p
- hsa-miR-181d-5p
- hsa-miR-190a-3p
- hsa-miR-216b-3p
- hsa-miR-30a-5p
- hsa-miR-3125
- hsa-miR-3916
- hsa-miR-3976
- hsa-miR-4262
- hsa-miR-4286
- hsa-miR-4455
- hsa-miR-4662a-3p
- hsa-miR-4662a-5p
- hsa-miR-496
- hsa-miR-5011-5p
- hsa-miR-541-5p
- hsa-miR-548u
- hsa-miR-6124
- hsa-miR-640
- hsa-miR-6758-5p
- hsa-miR-6832-5p
- hsa-miR-6856-5p
- hsa-miR-6859-5p
- hsa-miR-6867-5p
- hsa-miR-6869-5p
- hsa-miR-7161-5p
- hsa-miR-8081
- hsa-miR-8087
